Spatholobus parviflorus: curated Gene Ontology annotations
Source: UniProt-GOA
Evidence codes: IDA direct assay; IPI physical interaction

protein-containing complex (cellular component, GO:0032991)
- P86353 (Seed lectin beta chain): part of, IDA PMID:23652482; part of, IDA PMID:21889532; part of, IDA PMID:24460654
- P86352 (Seed lectin alpha chain): part of, IDA PMID:23652482; part of, IDA PMID:21889532; part of, IDA PMID:24460654

alpha-amylase inhibitor activity (molecular function, GO:0015066)
- P86353: contributes to, IDA PMID:24460654
- P86352: contributes to, IDA PMID:24460654

calcium ion binding (molecular function, GO:0005509)
- P86353: enables, IDA PMID:21889532
- P86352: enables, IDA PMID:21889532

galactose binding (molecular function, GO:0005534)
- P86353: contributes to, IDA PMID:23652482; contributes to, IDA PMID:21889532
- P86352: contributes to, IDA PMID:23652482; contributes to, IDA PMID:21889532

lactose binding (molecular function, GO:0030395)
- P86353: contributes to, IDA PMID:23652482
- P86352: contributes to, IDA PMID:23652482

manganese ion binding (molecular function, GO:0030145)
- P86353: enables, IDA PMID:21889532
- P86352: enables, IDA PMID:21889532

protein binding (molecular function, GO:0005515)
- P86353: enables, IPI with UniProtKB:P86352 PMID:21889532
- P86352: enables, IPI with UniProtKB:P86353 PMID:21889532

defense response to fungus (biological process, GO:0050832)
- P86353: involved in, IDA in interaction with taxon 5059 PMID:24460654
- P86352: involved in, IDA in interaction with taxon 5059 PMID:24460654
